# Autoinflammation with Pulmonary and Cutaneous Vasculitis

Organism: Rattus norvegicus
Source: Rat Genome Database disease ontology annotations
Evidence codes: ISO sequence orthology

A disorder of immune dysregulation manifest as skin lesions (petechiae and purpura) appearing soon after birth followed by progressive pulmonary involvement causing restrictive lung disease and respiratory insufficiency. Caused by heterozygous mutation in the HCK gene on chromosome 20q11.

Genes annotated directly (1):
- Hck (HCK proto-oncogene, Src family tyrosine kinase): ISO from ClinVar; ISO from OMIM

Identifier: DOID:9005765
Synonyms: AIPCV; HCK-RELATED CONDITION
Parent terms: is a vasculitis; is a Hereditary Autoinflammatory Diseases
